# Sypl

Organism: Mus musculus
Source: miEAA, miRTarBase mature

microRNAs (2):
mmu-miR-124-3p, mmu-miR-181a-5p
